Organism: Gallus gallus
Source: Gene Ontology annotations
Aspect: biological process
Evidence codes: IEA electronic annotation

Genes annotated directly: involved in, IEA (47):
- ANO6 (anoctamin 6)
- CHRNA1 (cholinergic receptor nicotinic alpha 1 subunit)
- CHRNA10 (cholinergic receptor, nicotinic, alpha 10 (neuronal))
- CHRNA2 (cholinergic receptor nicotinic alpha 2 subunit)
- CHRNA3 (cholinergic receptor nicotinic alpha 3 subunit)
- CHRNA4 (cholinergic receptor nicotinic alpha 4 subunit)
- CHRNA5 (cholinergic receptor nicotinic alpha 5 subunit)
- CHRNA6 (cholinergic receptor nicotinic alpha 6 subunit)
- CHRNA7 (cholinergic receptor nicotinic alpha 7 subunit)
- CHRNA8 (neuronal acetylcholine receptor subunit alpha-7-like)
- CHRNA9 (cholinergic receptor nicotinic alpha 9 subunit)
- CHRNB1
- CHRNB2 (cholinergic receptor nicotinic beta 2 subunit)
- CHRNB3 (cholinergic receptor nicotinic beta 3 subunit)
- CHRNB4 (cholinergic receptor nicotinic beta 4 subunit)
- CHRND (cholinergic receptor nicotinic delta subunit)
- CHRNG (cholinergic receptor nicotinic gamma subunit)
- GABRA1 (gamma-aminobutyric acid type A receptor alpha1 subunit)
- GABRA3 (gamma-aminobutyric acid type A receptor alpha3 subunit)
- GABRA4 (gamma-aminobutyric acid type A receptor alpha4 subunit)
- GABRA5 (gamma-aminobutyric acid type A receptor alpha5 subunit)
- GABRA6 (gamma-aminobutyric acid type A receptor alpha6 subunit)
- GABRD (gamma-aminobutyric acid type A receptor delta subunit)
- GABRE (gamma-aminobutyric acid type A receptor gamma3 subunit)
- GABRG1 (gamma-aminobutyric acid type A receptor gamma1 subunit)
- GABRG2 (gamma-aminobutyric acid type A receptor gamma2 subunit)
- GLRA1 (glycine receptor alpha 1)
- GLRB (glycine receptor beta)
- GRIA1 (glutamate ionotropic receptor AMPA type subunit 1)
- GRIA2 (glutamate ionotropic receptor AMPA type subunit 2)
- GRIA4 (glutamate ionotropic receptor AMPA type subunit 4)
- GRID2 (glutamate ionotropic receptor delta type subunit 2)
- GRIK1 (glutamate ionotropic receptor kainate type subunit 1)
- GRIK3 (glutamate ionotropic receptor kainate type subunit 3)
- GRIK4 (glutamate ionotropic receptor kainate type subunit 4)
- GRIN3A (glutamate ionotropic receptor NMDA type subunit 3A)
- GRIN3B (glutamate ionotropic receptor NMDA type subunit 3B)
- GRM1 (glutamate metabotropic receptor 1)
- GRM5 (glutamate receptor, metabotropic 5)
- HCN1 (hyperpolarization activated cyclic nucleotide gated potassium channel 1)
- KBP (kainate binding protein)
- KCND2 (potassium voltage-gated channel subfamily D member 2)
- KCNK7 (potassium two pore domain channel subfamily K member 7)
- KCNT1 (potassium sodium-activated channel subfamily T member 1)
- NOS1 (nitric oxide synthase 1)
- RGS7 (regulator of G protein signaling 7)
- RGS7BP (regulator of G-protein signaling 7 binding protein)

Complexes and other annotated entities (8):
- Muscle-type nicotinic acetylcholine receptor complex, alpha1-beta1-delta-gamma: involved in, IEA
- Neuronal nicotinic acetylcholine receptor complex, alpha9-alpha10: involved in, IEA
- Neuronal nicotinic acetylcholine receptor complex, alpha7: involved in, IEA
- Neuronal nicotinic acetylcholine receptor complex, 3xalpha4-2xbeta2: involved in, IEA
- Neuronal nicotinic acetylcholine receptor complex, alpha3-alpha6-beta2-beta3: involved in, IEA
- Neuronal nicotinic acetylcholine receptor complex, 2xalpha4-3xbeta2: involved in, IEA
- Neuronal nicotinic acetylcholine receptor complex, alpha3-alpha6-beta4: involved in, IEA
- Neuronal nicotinic acetylcholine receptor complex, alpha9: involved in, IEA

Further genes annotated to more specific terms (16):
P2RX4, INSYN2A, P2RX5, GLRA3, LRRK2, BEGAIN, P2RX2, GABRB3, P2RX6, P2RX1, P2RX3, GRIN2B, GRIN2C, P2RX7, GLRA2, INSYN1

GO term: regulation of postsynaptic membrane potential
Any process that modulates the potential difference across a post-synaptic membrane.
Identifier: GO:0060078
Synonyms: regulation of post-synaptic membrane potential
Parent terms: is a regulation of membrane potential
Child terms with annotated genes: excitatory postsynaptic potential (31); inhibitory postsynaptic potential (3)
